microRNA set: segment specification
Species: Homo sapiens
Database: miEAA, miRPathDB GO Biological process mature

microRNAs (1):
hsa-miR-200c-3p
